Transcription factor: AT1G72740 (part 2 of 2)
Species: Arabidopsis thaliana
Database: AGRIS AtRegNet

DAP-seq targets, PMID 27203113, continued:
AT4G06613, AT4G06637, AT4G06650, AT4G06652, AT4G06670, AT4G06700, AT4G06702, AT4G06710, AT4G06718, AT4G07390, AT4G07425, AT4G07460, AT4G07480, AT4G07583, AT4G07730, AT4G07780, AT4G07896, AT4G07915, AT4G07935, AT4G07945, AT4G07946, AT4G07965, AT4G08032, AT4G08035, AT4G08076,
AT4G08090, AT4G08106, AT4G08107, AT4G08110, AT4G08120, AT4G08145, AT4G08170, AT4G08230, AT4G08310, AT4G08336, AT4G08340, AT4G08370, AT4G08395, AT4G08450, AT4G08510, AT4G08598, AT4G08691, AT4G08710, AT4G08760, AT4G08868, AT4G08871, AT4G08873, AT4G08874, AT4G08940, AT4G08945,
AT4G08967, AT4G09060, AT4G09400, AT4G09450, AT4G09462, AT4G09640, AT4G09875, AT4G10050, AT4G10200, AT4G10265, AT4G10390, AT4G10450, AT4G10480, AT4G10510, AT4G10596, AT4G10630, AT4G10680, AT4G10740, AT4G10790, AT4G10925, AT4G10970, AT4G11200, AT4G11400, AT4G11590, AT4G11630,
AT4G11730, AT4G11750, AT4G11950, AT4G12060, AT4G12130, AT4G12210, AT4G12540, AT4G12600, AT4G12690, AT4G12790, AT4G12980, AT4G13150, AT4G13190, AT4G13490, AT4G13495, AT4G13575, AT4G13620, AT4G13840, AT4G13960, AT4G14060, AT4G14105, AT4G14165, AT4G14200, AT4G14310, AT4G14320,
AT4G14342, AT4G14460, AT4G14490, AT4G14730, AT4G14743, AT4G14840, AT4G15000, AT4G15260, AT4G15460, AT4G15545, AT4G15730, AT4G15790, AT4G16000, AT4G16030, AT4G16045, AT4G16430, AT4G16460, AT4G16550, AT4G16580, AT4G16745, AT4G16807, AT4G16880, AT4G17020, AT4G17080, AT4G17200,
AT4G17390, AT4G17560, AT4G17616, AT4G17660, AT4G17700, AT4G17810, AT4G17900, AT4G18030, AT4G18100, AT4G18260, AT4G18335, AT4G18340, AT4G19070, AT4G19150, AT4G19190, AT4G19452, AT4G19645, AT4G19865, AT4G19950, AT4G19980, AT4G20000, AT4G20095, AT4G20100, AT4G20310, AT4G20340,
AT4G20800, AT4G20810, AT4G20820, AT4G20920, AT4G21010, AT4G21020, AT4G21105, AT4G21110, AT4G21363, AT4G21660, AT4G22165, AT4G22180, AT4G22185, AT4G22320, AT4G22380, AT4G22545, AT4G22720, AT4G22790, AT4G22810, AT4G22900, AT4G23500, AT4G23520, AT4G23740, AT4G23840, AT4G23860,
AT4G23960, AT4G23970, AT4G24060, AT4G24200, AT4G24630, AT4G24652, AT4G24760, AT4G24973, AT4G25210, AT4G25670, AT4G25672, AT4G25730, AT4G26460, AT4G26483, AT4G27290, AT4G27620, AT4G27680, AT4G27740, AT4G28260, AT4G28440, AT4G28703, AT4G28780, AT4G29260, AT4G29440, AT4G29654,
AT4G29700, AT4G29760, AT4G29770, AT4G29920, AT4G29970, AT4G30310, AT4G30470, AT4G30800, AT4G31210, AT4G31615, AT4G31620, AT4G31650, AT4G31880, AT4G31960, AT4G31980, AT4G31985, AT4G32470, AT4G32605, AT4G32620, AT4G32640, AT4G32800, AT4G32915, AT4G33230, AT4G33760, AT4G33800,
AT4G33850, AT4G34670, AT4G34910, AT4G34950, AT4G35750, AT4G36080, AT4G36430, AT4G36610, AT4G37090, AT4G37210, AT4G37240, AT4G37820, AT4G37860, AT4G38410, AT4G38940, AT4G39170, AT4G39200, AT4G39470, AT4G39720, AT4G39750, AT4G39756, AT4G39790, AT4G40030, AT59, AT5G01010,
AT5G01090, AT5G01110, AT5G01380, AT5G01460, AT5G01660, AT5G02460, AT5G02480, AT5G02590, AT5G02670, AT5G02920, AT5G02930, AT5G02960, AT5G02990, AT5G03000, AT5G03060, AT5G03390, AT5G03510, AT5G03660, AT5G03775, AT5G03990, AT5G04238, AT5G04310, AT5G04320, AT5G04600, AT5G04610,
AT5G04970, AT5G05020, AT5G05050, AT5G05100, AT5G05110, AT5G05640, AT5G05720, AT5G06110, AT5G06125, AT5G06810, AT5G07310, AT5G07740, AT5G07800, AT5G07980, AT5G08090, AT5G08180, AT5G09280, AT5G09390, AT5G09770, AT5G09830, AT5G09880, AT5G10070, AT5G10080, AT5G10110, AT5G10130,
AT5G10340, AT5G10980, AT5G11370, AT5G11470, AT5G11660, AT5G11760, AT5G11770, AT5G11900, AT5G11980, AT5G12220, AT5G12240, AT5G13130, AT5G13210, AT5G13230, AT5G13340, AT5G13890, AT5G14050, AT5G14160, AT5G14900, AT5G15200, AT5G15570, AT5G15660, AT5G15670, AT5G15750, AT5G16090,
AT5G16110, AT5G16130, AT5G16470, AT5G16680, AT5G17073, AT5G17110, AT5G17250, AT5G17440, AT5G17500, AT5G17510, AT5G17580, AT5G17630, AT5G17650, AT5G17740, AT5G17950, AT5G18230, AT5G18380, AT5G18710, AT5G18720, AT5G18940, AT5G19030, AT5G19430, AT5G19480, AT5G19510, AT5G19590,
AT5G19700, AT5G19880, AT5G20120, AT5G20160, AT5G20370, AT5G21378, AT5G22100, AT5G22270, AT5G22450, AT5G22480, AT5G22620, AT5G22794, AT5G22840, AT5G22870, AT5G23280, AT5G23370, AT5G23405, AT5G23540, AT5G24050, AT5G24210, AT5G24318, AT5G24320, AT5G24610, AT5G24890, AT5G25270,
AT5G25290, AT5G25305, AT5G25450, AT5G25475, AT5G25560, AT5G25615, AT5G25820, AT5G25850, AT5G25860, AT5G26330, AT5G26345, AT5G26610, AT5G26620, AT5G26622, AT5G26710, AT5G26749, AT5G27037, AT5G27120, AT5G27220, AT5G27230, AT5G27300, AT5G27330, AT5G27510, AT5G27606, AT5G27860,
AT5G27885, AT5G28060, AT5G28065, AT5G28253, AT5G28300, AT5G28463, AT5G28464, AT5G28524, AT5G28641, AT5G28710, AT5G28760, AT5G28785, AT5G28790, AT5G28830, AT5G28870, AT5G28880, AT5G28892, AT5G28917, AT5G28923, AT5G28930, AT5G29015, AT5G29030, AT5G29031, AT5G29058, AT5G29295,
AT5G29408, AT5G29550, AT5G30247, AT5G30450, AT5G30490, AT5G30495, AT5G30584, AT5G31770, AT5G31804, AT5G31821, AT5G32042, AT5G32471, AT5G32522, AT5G32600, AT5G32605, AT5G32610, AT5G32702, AT5G32825, AT5G33175, AT5G33230, AT5G33253, AT5G33260, AT5G33370, AT5G33420, AT5G33421,
AT5G33533, AT5G33715, AT5G33806, AT5G34560, AT5G34728, AT5G34828, AT5G34833, AT5G34839, AT5G34847, AT5G34852, AT5G34859, AT5G34866, AT5G34880, AT5G35111, AT5G35116, AT5G35148, AT5G35332, AT5G35341, AT5G35354, AT5G35356, AT5G35450, AT5G35470, AT5G35608, AT5G35680, AT5G35760,
AT5G35775, AT5G35780, AT5G35910, AT5G35918, AT5G36200, AT5G36240, AT5G36280, AT5G36650, AT5G36900, AT5G37040, AT5G37125, AT5G37140, AT5G37170, AT5G37230, AT5G37240, AT5G37280, AT5G37750, AT5G37870, AT5G38000, AT5G38080, AT5G38200, AT5G38230, AT5G38386, AT5G38390, AT5G38490,
AT5G38500, AT5G38600, AT5G38620, AT5G38720, AT5G38810, AT5G38840, AT5G39020, AT5G39230, AT5G39600, AT5G39850, AT5G40040, AT5G40140, AT5G40340, AT5G40490, AT5G40530, AT5G40605, AT5G40710, AT5G40880, AT5G41250, AT5G41320, AT5G41490, AT5G41491, AT5G41500, AT5G41774, AT5G42010,
AT5G42190, AT5G42330, AT5G42430, AT5G42445, AT5G42591, AT5G42635, AT5G42740, AT5G42960, AT5G43175, AT5G43200, AT5G43390, AT5G43400, AT5G43415, AT5G43450, AT5G43640, AT5G44010, AT5G44150, AT5G44220, AT5G44345, AT5G44350, AT5G44375, AT5G44540, AT5G44590, AT5G44600, AT5G44690,
AT5G44860, AT5G44970, AT5G45082, AT5G45120, AT5G45190, AT5G45276, AT5G45350, AT5G45410, AT5G45500, AT5G45605, AT5G45620, AT5G45660, AT5G46030, AT5G46070, AT5G46170, AT5G46195, AT5G46430, AT5G46440, AT5G46490, AT5G46550, AT5G46720, AT5G46890, AT5G47030, AT5G47310, AT5G47690,
AT5G47980, AT5G48280, AT5G48340, AT5G48360, AT5G48560, AT5G48680, AT5G48970, AT5G49060, AT5G49170, AT5G49220, AT5G49260, AT5G49334, AT5G49420, AT5G50100, AT5G50315, AT5G50915, AT5G50940, AT5G51000, AT5G51260, AT5G51300, AT5G51580, AT5G51590, AT5G51795, AT5G51880, AT5G52220,
AT5G52330, AT5G52380, AT5G52620, AT5G53220, AT5G53360, AT5G53620, AT5G53635, AT5G53650, AT5G53680, AT5G54450, AT5G54480, AT5G54880, AT5G55450, AT5G55610, AT5G55960, AT5G55980, AT5G56190, AT5G56370, AT5G56400, AT5G56410, AT5G56430, AT5G56570, AT5G56810, AT5G56820, AT5G56910,
AT5G56920, AT5G57120, AT5G57130, AT5G57200, AT5G57640, AT5G57820, AT5G58005, AT5G58160, AT5G58420, AT5G59230, AT5G59385, AT5G59540, AT5G59945, AT5G60010, AT5G60090, AT5G60290, AT5G60390, AT5G60560, AT5G60670, AT5G60750, AT5G61120, AT5G61560, AT5G61620, AT5G61670, AT5G61750,
AT5G61970, AT5G62280, AT5G62300, AT5G62627, AT5G62760, AT5G62950, AT5G63150, AT5G63350, AT5G63550, AT5G63830, AT5G64130, AT5G64150, AT5G64190, AT5G64220, AT5G64270, AT5G64395, AT5G64420, AT5G64540, AT5G64600, AT5G64640, AT5G64816, AT5G65170, AT5G65490, AT5G66050, AT5G66052,
AT5G66260, AT5G66340, AT5G66440, AT5G66540, AT5G66562, AT5G66670, AT5G66815, AT5G66950, AT5G67220, AT5G67411, AT5G67510, AT5G67640, ATARCA, AtATG18a, ATAUX2-11, ATB' ALPHA, ATB' GAMMA, AtCDC48B, ATE1, ATG2, ATG6, ATG8C, ATG8D, ATJ6, ATL5,
ATML1, AtMT4a, ATPMEPCRC, ATRBP45C, AtRZ-1b, AtRZ-1c, ATSMC2, AtSPO22, ATTRX4, ATX1, AXR4, AZG2, AZI1, BAM1, BAM5, BAN, BBX14, BCA5, BDG1, BG5, BGAL14, BGLU12, bHLH071, BHLH101, bHLH121,
BIR6, BLH3, BOB1, BON3, BOP1, BPC1, BPC4, BPM5, BRG1, BRL1, BSK7, BSL1, BSU1, BTF3, BTI1, BUB3.1, BZIP17, bZIP4, CA2, CAF1b, CAND1, CAX5, CBP20, CCR1, CCS52A2,
CCT, CCT2, CDC20.1, CDC48, CDKB2;1, CDKC;1, CDKD1;1, CDKE;1, CDPK19, CEF, CEL2, CER3, CER4, CERK1, ChlAKR, CHR17, CHR24, chr31, CHR5, CHX11, CHX2, CID13, CID4, CID6, CIPK20,
CKS2, CLC-A, CLE13, CLE27, CLPP4, CLPS5, CLS, CM3, CML23, COBL11, COL4, COP13, COPT3, COQ3, COX19-2, CPK17, CPK20, CPK31, CPK7, CPL1, CPN10, cPT4, cPT9, CRCK3, CRK,
CRK10, CRK12, CRK37, CRK8, CSDP1, CSK, CSLC12, CSN6A, CSN6B, CSP3, CSTF64, CTC1, CUC2, CUL1, CUL4, CXIP4, CYCT1;1, CYCT1;4, CYP705A2, CYP708A2, CYP71B2, CYP71B7, CYP76C4, CYP78A5, CYP81D6,
CYP81F4, CYP82G1, CYP86A2, CYP86A8, CYP87A2, CYP94B1, CYP94D1, D6PK, DCF, DCL1, DDL, DEK1, DES-1-LIKE, DET2, DGD1, DGD2, DIC3, DNF, dNK, DOF2, DOF2.4, DOR, DOT5, DPA, DPB2,
DRB2, DREB2A, DRM3, DRNL, DUF7, DUO3, DUT1, EBF2, EBP, EBS, ECT2, ECT7, EDA14, EDA2, EDA31, EDA39, EDA40, EDA8, EDM2, EER4, EFS, EIF2 GAMMA, EIF3A, EIF3G1, EIF4A-III,
EIF4B2, EIF4G, eIF6A, EIN2, EIN3, ELF4-L1, ELIP1, EM1, emb1379, emb1507, EMB1691, emb1967, EMB1968, emb2076, emb2171, EMB2296, EMB2656, emb2734, EMB2745, EMB2765, EMB2770, EMB2773, EMB2775, EMB2777, EMB2816,
EMB2820, EMB3114, EMB93, EMB975, EMF1, EML1, EML2, ENT7, EP1, ERD2, ERD6, ERD7, ERF104, ERF15, ESC, ESD4, ESP, ESP1, ESP3, EXL6, EXPA15, EXPA6, EXPA8, EXPA9, FAD6,
FASS, FBL17, FBS1, FBS3, FEZ, FH4, FH8, FHY3, FIP2, FKBP12, FKBP53, FKD1, FLK, FLN1, FLS2, FOA1, FTRA2, ftsh10, FTSH6, FTSZ1-1, FUS3, FY, GA20OX3, GAD3, GAD4,
GAMMA CAL1, GATA1, GC1, GDU3, GEX3, GH9B13, GH9B9, GI, GIL1, GLX2-4, GNC, GolS10, GPAT3, GPT1, GR-RBP2, GRF3, GRF5, GRP4, GSTF5, GSTF7, GSTU19, GSTU20, GTB1, GTE2, GTE4,
GTE7, GulLO7, GYRA, HAC2, HAI2, HAM1, HAP13, HB-3, HB-7, HB24, HB25, HB40, HB53, HCAR, HDA15, HDA3, HDA7, HDG2, HDG4, HEC1, HEC2, HIR2, HIRA, HIS4, HMA2,
HMG, HMGB5, HMGB6, HMT2, Hop3, HSP60, HSP81-2, HT1, HTA2, HTB2, HTB4, HTR11, HTR12, HUB1, I-2, IAA10, IAA16, IAA8, IAA9, IBR5, IDD11, IDD12, IDH-III, IDL4, IMP4,
IMPA-1, IMPA-6, INH3, INO, INP1, IP5PII, IPK2BETA, IQD29, iqd32, IRX1, ISU1, ISU2, ITPK1, IWS2, J3, JAG, JAZ4, JKD, JLO, JMJD5, KCS1, KCS15, KCS8, KCS9, KIPK,
KIS, KIWI, KNAT7, KT1, KTF1, LAC5, LAC7, LACS1, LACS9, LAF1, LAP1, LARP1a, LARP1c, LARP6b, LAS, LBA1, LBD15, LBD28, LBD37, LBD5, LDL3, LIG6, LINC2, LNG1, LOB,
LOG5, LOH1, LOV1, LOX3, LPA1, LPPgamma, LrgB, LSH1, LSH2, LSH7, LSM2, LSP1, LTL1, LUG, LUL1, LYM1, LYM3, MAC3B, MAC5A, MAF1, MAGO, MAMI, MAN5, MAP65-7, MBD1,
MBD10, MBF1B, MCM5, MCM6, MCT1, MCT2, MDHAR, MED10A, MED6, MED8, MEE22, MEE26, MEE27, MEE29, MEE31, MEE38, MEI1, MET18, MFDX1, MGD1, MIF1, MIF2, MIF3, MIR157a, MIR158a,
MIR158b, MIR159a, MIR166a, MIR166g, MIR167a, MIR172b, MIR172c, MIR172d, MIR2111b, MIR319a, MIR394a, MIR402, MIR775, MIR779, MIR845b, MIR864, MIRO1, ML3, MMD1, MMZ2, MOR1, MORF9, MOS11, MOS4, MPK17,
MPK5, MRN1, mSFC1, MSH6, MSP2, MSRB4, MSRB5, MT2B, MTA, mtACP2, MTHSC70-2, MTM1, MUB4, MUG5, MUG6, MYB117, MYB119, MYB26, MYB28, MYB30, MYB32, MYB36, MYB37, MYB3R-3, MYB52,
MYB53, MYB54, MYB59, MYB61, MYB64, MYB69, MYB78, MYB79, MYB9, MYB96, MYC4, NAC001, NAC004, NAC014, NAC105, NADP-ME2, NAF1, NAP57, NBP35, NDPK1, NEK6, NF-YB1, NF-YC6, NFD5, NGA1,
NGA2, NHL2, NIA2, NLM1, NOP56, NOV, NP1, NPX1, NRAMP4, NRB4, NRP1, NRP2, NRPA2, NRPB10, NRPB2, NRPB4, NRT1.7, NRT1.8, NSH4, NSN1, NSP2, NTL9, NTMC2T5.1, NTT, NUA,
NUC, NUC-L1, NUDT21, NUDT6, NUDT9, NUDX14, NUP1, NYC1, OBP1, OBP2, OEP7, OFP4, OFP9, OGG1, P58IPK, PAA1, PAB3, PAC1, PAF2, PAI3, PAL4, PAP29, PAPS3, PBG1, PBP1,
pBRP2, PCN, pde194, PDF1.2c, PDF2, PDIL5-2, PDV1, PDV2, PE11, PERK11, PERK6, PERK7, PERK8, PEX3, PEX3-1, PEX4, PFD3, PGR3, PGR5, PGSIP8, PGY1, PHB3, PHB5, PHR1, PID,
PIE1, PIF3, PIN1AT, PIN6, PIN7, PIP1;5, PIP3, PIP5K2, PIPK11, PLC1, Plsp2A, PME31, PMH1, PMI1, PMSR1, PMT5, PP2-A8, PP2A, PP2A-3, PP2A-4, PP2CA, PPa3, PPAN, PPK1, PPR40,
PPT2, PRH75, PRK2A, PRORP1, PRSL1, PRT6, PRX52, PSBO1, PTAC9, PTL, PUB23, PUB29, PUB43, PUCHI, PUM11, PUM14, PUM23, PUM3, PUX1, PUX5, QKY, RAB6A, RACK1B_AT, RACK1C_AT, RAD23D,
RAD9, RALF1, RALFL27, RALFL6, RANGAP1, RAP74, RBL, RBOHD, RBP1, RBP47C, RBP47C', RBR1, RCY1, RER1B, RFC1, RGA1, RGD3, RGTA2, RGXT3, RH8, RHA1, RHF2A, RHL2, RIE1, RIN1,
RIP1, RIP2, RIPK, RLK902, RLP51, RMA1, ROC2, ROC3, ROC5, ROPGEF14, RP1, RPA, RPAC43, RPK1, RPK2, RPL12-B, RPL18, RPL21C, RPL23AA, RPL23AB, RPL27AB, RPL5B, RPN10, RPN1A, RPN8A,
RPS10B, RPS13A, RPS18C, RPS5A, RPT2a, RPT4A, RR19, RR23, RRG, RS27A, RS2Z32, RS41, RSH4, RTE1, RTV1, RUB1, RUB3, RVE2, SAC52, SADHU1-1, SAF1, SAG24, SAMBA, SAMC1, SAMTL,
SAP, SAP18, SBP1, SBT3.12, SC35, SCE1, SCL3, SCL30A, SCO3, SCRL23, SCRL8, SDG29, SDH6, SEC1B, SEP2, SGP2, SHM7, SHP2, SHS1, SIZ1, SK14, SK15, SK18, SK21, SK3,
SK4, SKdZeta, SKIP, SKIP2, SKP1, sks10, sks9, SKU5, SmD3, SMP2, SMU1, SNF4, SNF7.2, SNL3, SNOR111, SNOR37-2, SNOR77, SNRNP-G, SNZ, SOB3, SOS2, SPL11, SPL2, SPP1, SPPL1,
SPT16, SPT42, SR, SRD2, SRP3, SRR1, SRT1, SRX, STIPL1, STOP1, STP2, STP4, STRS2, STS, STY2, STY8, STZ, SUB, SULTR1;2, SULTR1;3, SULTR3;2, SUMO1, SUP, SUS2, SUS3,
SUS4, SVL2, SWEET10, SWEET12, SWP, SYD, SYP112, SYP121, SYP73, TAF11, TAF14, TAF4, TAT7, TBL20, TBL41, TBL43, TCH2, TCP1, TCP14, TCP2, TCP4, TFIIB, TFIIS, TGG1, THH1,
THO2, Tic20-I, Tic20-V, TIF3H1, TIM10, TIM13, TIM17-2, TIM23-3, TKI1, TKL, TLL1, TMO6, TOC159, TOC75-I, TOC75-III, TOM2B, TOM5, TON1A, TOPP8, TPP, TPR13, TPR2, TPS10, TPS11, TPX2,
TRB1, TRFL2, TRM11, TRM19, TRX3, TRX5, TT1, TT16, TTN7, TUA3, TUA5, TUB7, ty2, U1A, U2A', U2B'', U49.1, UBC10, UBC11, UBC22, UBC26, UBC3, UBC30, UBP13, UBP20,
UBP21, UBP24, UBP26, UBQ1, UBQ5, UBQ6, UBQ7, UEV1D-4, UGT73B5, UGT73D1, UGT74F1, UGT84B1, UGT84B2, UKL2, ULP1A, ULP1D, UMAMIT29, UMAMIT35, UPF3, UPS3, UREF, UTR6, UXS4, VAMP721, VCR,
VGD1, VGDH1, VIP5, VOZ2, VPS2.1, VPS24.2, VPS37-1, VPS9A, VTC5, VTE1, WIP4, WOX1, WOX2, WRKY21, WRKY36, WRKY4, WRKY47, WRKY48, WRKY51, WRKY57, WRKY59, WRKY68, XI-I, XIH, XLG1,
XRCC2, XRN2, XRN3, XRN4, XT1, XTH1, XTH24, XTH7, Y14, YAB3, YAB5, YAO, YLS9, YUC2, ZAT, ZCF61, ZF3, ZFP10, ZFP11, ZIM, ZIP12, ZML1
